Thin Cerebellar Granule Layer MP:0006099
Mus musculus, Enrichr library MGI Mammalian Phenotype Level 4 2024

Set type: genes associated with a phenotype
Resource: http://www.informatics.jax.org/

Genes (15):
Afg3l2 Rogdi Trp53 Wwox Neurod4 Astn1 Grin2c Hgs Gas1 Tubb4a Rora Mast1 Kcnj6 Cit Rb1
